PMC4364530 F1
Homo sapiens, Enrichr library PFOCR Pathways 2023

Study: PMC4364530
Set type: genes read from a pathway figure of a published paper
Resource: https://pfocr.wikipathways.org/

Genes (14):
BCS1L, COQ9, COX10, COX15, COX17, NDUFA5, NDUFS4, NDUFS6, NDUFS6B, PDSS2, SCO2, SDHD, SURF1, UQCRFS1
